Organism: Xenopus tropicalis
Source: Alliance of Genome Resources disease annotations
Evidence codes: IEA electronic annotation

Associated genes (1):
- chmp4b (charged multivesicular body protein 4B): implicated via orthology, IEA based on CHMP4B (Hsa)

Disease: cataract 31 multiple types
A cataract that has material basis in heterozygous mutation in the CHMP4B gene on chromosome 20q11.
Identifier: DOID:0110265
Synonyms: CHMP4B-RELATED DISORDER; CPP3; CTPP3; CTRCT31; posterior polar cataract 3
Parent terms: is a autosomal dominant disease; is a cataract
